# Activated point mutants of FGFR2

Organism: Homo sapiens
Source: Harmonizome dataset Reactome Pathways 2024
Set type: pathway
Association: protein-pathway associations from curated pathways
Measurement: association by literature curation

Genes (17):
FGF1, FGF10, FGF16, FGF17, FGF18, FGF2, FGF20, FGF22, FGF23, FGF3, FGF4, FGF5, FGF6, FGF7, FGF8, FGF9, FGFR2

Link: https://reactome.org/PathwayBrowser/#/R-HSA-2033519
